Disease: severe combined immunodeficiency
Species: Drosophila melanogaster
Database: Alliance of Genome Resources disease annotations
Description: A combined T cell and B cell immunodeficiency that is caused by a defect in infection-fighting immune cells resulting in individuals with non-functional immune systems.
Identifier: DOID:627
Synonyms: Bare Lymphocyte Syndrome; bare lymphocyte syndromes; combined T and B cell inborn immunodeficiency; familial reticuloendothelioses; Familial Reticuloendotheliosis; SCID
Parent terms: is a combined immunodeficiency; is a Infant, Newborn, Diseases; is a DNA Repair-Deficiency Disorders
Child terms with annotated genes: Omenn syndrome (3); coronin-1A deficiency (1); reticular dysgenesis (1); T-cell immunodeficiency, congenital alopecia, and nail dystrophy (1); severe combined immunodeficiency 105 (1); immunodeficiency 121 (2); severe combined immunodeficiency 124 (2); severe combined immunodeficiency 104 (2); immunodeficiency 22 (2); immunodeficiency 24 (1); immunodeficiency 48 (1); immunodeficiency 15B (1); immunodeficiency 10 (1); immunodeficiency 9 (1); immunodeficiency 49 (1); MHC class II deficiency (2)
Evidence codes: IEA electronic annotation

Associated genes (5):
- CG5846 (uncharacterized protein): implicated via orthology, IEA based on RFXANK (Hsa)
- CG9727 (uncharacterized protein): implicated via orthology, IEA based on RFX5 (Hsa)
- hop (hopscotch): implicated via orthology, IEA based on JAK3 (Hsa)
- Ptp69D (Protein tyrosine phosphatase 69D): implicated via orthology, IEA based on PTPRC (Hsa)
- Shark (SH2 ankyrin repeat kinase): implicated via orthology, IEA based on ZAP70 (Hsa)

Further genes annotated to more specific terms (15):
Ak2, CG12728, CG32756, coro, Cph, Ctps, IKKbeta, jumu, Orai, Prosbeta2, Prosbeta2R1, Prosbeta2R2, Src42A, Src64B, Stim
